Organism: Rattus norvegicus
Source: Gene Ontology annotations
Aspect: molecular function
Evidence codes: IBA biological aspect of ancestor; IDA direct assay; IEA electronic annotation; ISO sequence orthology; ISS sequence or structural similarity; TAS traceable author statement

Genes annotated directly (10):
- Folh1 (folate hydrolase 1): enables, ISO
- Cndp2: enables, IEA; ISS; IBA; ISO
- Pm20d2 (peptidase M20 domain containing 2): enables, IDA PMID:24891507; IEA; IBA; ISO
- Cndp1: enables, IBA; IEA; ISO
- Dpep3: enables, ISS; ISO
- Scrn1 (secernin 1): enables, IEA
- Scrn3 (secernin 3): enables, IEA
- Scrn2 (secernin 2): enables, IEA
- Dpep1: enables, TAS PMID:1420313; IEA; ISS; IBA; 1 more
- Dpep2: enables, IEA; ISS; IBA; ISO

Shown not to apply (1):
- Dpep3 : enables, IBA; ISO

Further genes annotated to more specific terms (7):
- AABR07002969.1
- Ace (angiotensin I converting enzyme)
- Adam10 (ADAM metallopeptidase domain 10)
- Adam17 (ADAM metallopeptidase domain 17)
- Cpq (carboxypeptidase Q)
- Mep1a (meprin A subunit alpha)
- Pepd (peptidase D)

GO term: dipeptidase activity
Catalysis of the hydrolysis of a dipeptide.
Identifier: GO:0016805
Parent terms: is a exopeptidase activity
Child terms with annotated genes: metallodipeptidase activity (9); proline dipeptidase activity (2)
